# mucolipidosis type IV

Organism: Xenopus tropicalis
Source: Alliance of Genome Resources disease annotations
Evidence codes: IEA electronic annotation

A mucolipidosis that is characterized by delayed development and vision impairment that worsens over time.

Associated genes (3):
- mcoln1 (mucolipin TRP cation channel 1): implicated via orthology, IEA based on MCOLN1 (Hsa), Mcoln1 (Mmu), Trpml (Dme), cup-5 (Cel)
- mcoln2 (mucolipin TRP cation channel 2): implicated via orthology, IEA based on Trpml (Dme), cup-5 (Cel)
- mcoln3 (mucolipin TRP cation channel 3): implicated via orthology, IEA based on Trpml (Dme), cup-5 (Cel)

Identifier: DOID:0080490
Synonyms: ML4; ML IV; Mucolipidosis IV; mucolipidosis type 4; type IV mucolipidoses
Parent terms: is a mucolipidosis
